Set: 14514645-Figure6
Species: Homo sapiens
Database: Harmonizome dataset GeneSigDB Published Gene Signatures
Study: PMID:14514645
Link: http://genesigdb.org/genesigdb/signaturedetail.jsp?signatureId=14514645-Figure6
Set type: PubMedID
Association: gene-PubMedID associations by PubMedID of publication reporting gene signature
Measurement: association by data aggregation

Genes (134):
ACTA2, ACTC1, ADGRG1, ADSL, AEBP1, AKAP1, ALDH1A1, AMD1, APEX1, ATAD1, ATF3, AZIN1, BIN1, BLMH, BLNK, BMP1, BMP6, CAPZB, CAVIN3, CCL7, CCN1, CCN4, CCT4, CD9, CDC42SE2,
CDCA7, CHCHD10, CHUK, CLU, CNPY2, COL5A2, COMTD1, COPS3, CP, CRLF1, CSRP1, CTSF, CTSS, CXCL5, CYB561, CYBA, DCAF12, DDT, DHRS3, DNAJC2, DTYMK, EIF3J, EIF4ENIF1, ELF3, ERMP1,
FEZ1, FHL1, FHL2, GALK2, GNL3, GTPBP4, H3-3A, H3C2, HLA-A, HMGA2, IFITM3, IL11, IRF1, IVNS1ABP, KPNA3, LAMP2, LBP, LDHB, LEPROT, LGALS3, LIMK1, LIN7C, LLGL2, LRP1, LY6E,
MAP4K3, MGP, MRPL21, MRPL43, MSLN, MYC, MYL9, NBR1, NCAM1, NDN, NME1, NPM1, NUCKS1, NUP50, NXF1, OGFR, OSMR, PDLIM1, PITX1, PRRX2, PSMB6, PSMB7, PSMC6, PSME1, PSME2,
PSME3, REEP6, RHOU, RPL7, SERPINB9, SERPINE2, SERPINF1, SLC2A1, SLC35E4, SLIRP, SPRR1A, SRR, ST3GAL5, SURF2, TAGLN, TGFB1I1, TIMM23, TM9SF3, TMED4, TMEM176A, TNNT2, TPM4, TSC22D1, TST, UBE2B,
UBE2Z, UBLCP1, UCK1, UQCRC2, VAMP5, WIPI2, WWC1, XPO7, YBX1
